CENPBD1 (CENPB DNA-binding domain containing 1, pseudogene)
Homo sapiens, ChEA3 tissue library, muscle

Content: genes co-expressed with the factor in samples of this tissue

Co-expressed genes (300):
AP003419.11 RP11-108M9.5 TEN1 OVCA2 MIPEPP3 SULT1A3 ATE1OSP GS1-259H13.13 RP11-104G3.2 RP11-50E11.2 RP11-81A22.5 RP11-248C1.3 NUPR2 C1QTNF9B ZNF174 RP11-96L14.7 KRT18P34 NKX6-2 CHMP4A GABARAP RPSAP41 RPS21P4 AGAP10P MBLAC1 PTCHD3P1
CELF6 GOLGA8M E2F4 KCNE2 VPS11 RP11-475I24.9 RP11-763B22.3 EEF2KMT HLA-J LIAT1 THTPA RP4-614O4.11 NOL12 AC010547.9 AC090958.5 OOSP1 IFITM4P RP11-1223D19.1 DEFB109D SFTA2 RP11-73B2.6 RP11-369J21.13 RP11-382B18.5 RP11-77K12.5 ABHD16A
ATG101 OR7E101P PLA2G15 RP11-204M4.2 TRIM26BP PGBD4P3 PPP1R2P1 KRTAP5-2 GFER CEACAM20 TMEM61 SMIM2 RP11-756A22.7 CPLX3 OR6E1P CTC-459F4.6 PFN1P4 AC144568.4 PPP1R2P6 GLUD1P6 CSPG4P5 UOX SMURF2P1 CALHM6 FAM25BP
REG3A AC025263.3 LMAN1L IGHE LA16C-306E5.2 RP11-343C2.7 RP5-937E21.8 RP11-1223D19.2 RP11-505K9.4 GIMD1 GS1-600G8.4 NME2P1 TDH GPAA1P2 CTD-2313N18.7 TMEM247 PSPC1P1 RIOX1 RP11-106M3.2 TP53TG3D SRP54-AS1 AL365273.1 RP11-322E11.6 RP11-182J1.14 ENDOU
RNASE2 ZBTB45P1 C11orf97 RP11-727A23.1 PFN1P3 SAA2-SAA4 RP11-746M1.8 AC007389.1 RP11-343C2.9 WHR1B RNASE7 SIGLEC22P DEFB109B C3orf85 RP3-465N24.5 SRA1 RP11-586K12.13 RP11-10K17.3 C16orf46 ULK4P2 LMO7DN AC005779.2 CYP4F2 CTD-2285G11.1 FAM25A
HSFY2 ANTXRL RP11-322N21.2 ANKRD62P1 XXBAC-BPG32J3.20 RP11-464D20.2 TMEM265 UCHL3 ENPP7P3 RP11-262H14.11 AC018804.6 CLEC20A ESRRAP2 ANTXRLP1 XX-FW81066F1.2 RAB40AL MRPL35P3 HSD3B1 MUC22 MT1X RP11-15B24.3 GLUD1P3 HCG22 HLA-DRB6 RP11-697N18.3
SRD5A2 FAM187B2P RP11-1221G12.2 RP11-433C9.3 SULT1A2 RP11-141C7.5 ACMSD PDZK1P1 PPP1R2P2 RP11-55J15.2 AC009120.3 RP11-848G14.2 TCL1B AC004381.8 RP11-131M6.1 PGA5 PARP4P3 TMEM139 DEFB131A RP11-508N22.9 OR8T1P RP11-27I1.4 PAIP2 RP11-403I13.4 RNF186
OR5H5P RP11-211N8.3 RP11-402G3.5 CYP4A26P MISFA RP11-145E5.5 YTHDF3 RP11-403P17.5 ATXN3L MS4A15 CDIPTOSP IMPA1P1 TSTD3P CSPG4P4Y CSPG4P3Y MICE RP11-119D9.4 PRSS2 RNF2P1 RP11-113K21.3 ALX3 TSSK1A POLDIP2 TTC36 GJB4
ZFP92 RP11-795F19.5 AC213203.1 TMED6 RP11-401E5.2 TPTE2P3 CTC-479C5.6 RP11-213G2.1 FKBP4 SPDYE18 SERHL2 RP11-553K23.2 AC003958.1 KRT41P EEF1DP2 CYP4F25P ACR CYP2G1P RP11-43F13.1 RP11-723O4.3 UBE2Q2P6 NRN1L SYNJ2BP-COX16 AC005255.5 CTD-2547E10.6
SNX18P26 OR4N2 PPP1R2 GRAMD4P2 NUP210P3 RP11-903H12.5 RP11-453E17.3 CHST4 TEX21P RP11-294C11.9 LINC00674 CFAP99 RNY4P13 OR4A40P RP11-702H23.2 RP11-192N10.2 C6orf47 H3P4 MRPS2 MYG1 CTD-2666L21.1 PRRT3 RAB44 ENPP7P4 VMA12
TIRAP TRDC SERGEF STRIP1 RP11-440I14.4 RP11-844P9.2 MANEAL RP11-495P10.10 AGAP13P GLUD1P2 RP11-403I13.9 AC090774.2 RP11-529I21.2 RP11-335G20.7 REP15 BP-2171C21.2 GABARAPL1 AC027682.1 RP11-392E22.5 NBPF5P SPTLC1P1 PLGLB2 SIGLEC6 ALPP RP11-69H7.2
GPR146 CYP2G2P AP000347.4 LILRA3 RP11-474N8.9 SCAMP1 XXBAC-BPG181B23.6 CCL27 C14orf93 CHRM1 SPNS1 ACSM4 MOXD2P GJA9 ABCB1 C3orf86P DEFB109A DUXAP8 OR5BT1P RAET1G RP11-885B4.2 FCGR1A PGA4 TUBA3D CCDC196
